Giardiasis
Homo sapiens, DisGeNET, all sources

UMLS: C0017536
Class: Disease or Syndrome

Score 0.1 to 0.3 (1):
- TPI1 (triosephosphate isomerase 1)

Score below 0.1, mostly text-mined (47):
GLUD1, UGDH, H6PD, CRYL1, NLRP3, GPR162, ACTB, AGL, AKT1, CACNA1B, CEL, CELP, CRK, MAPK14, CTSB, EGF, EPHB2, STX2, HPRT1, HSP90AA1, IFNG, CXCL8, IL17A, IVD, MBL2,
MPO, PLG, PTPA, MAPK1, RAD52, SNAP25, TGFB1, TLR2, HSP90B2P, UPP1, AIMP2, GRAP2, SF3B4, TUBA1B, AHSA1, CCL27, SLC27A5, PRDX5, RNF19A, POLDIP2, IL23A, PARP9
